Organism: Homo sapiens
Source: Enrichr library GeDiPNet 2023
Set type: genes associated with a disease
Resource: http://gedipnet.bicnirrh.res.in/

Genes (10):
ATF6, BLOC1S6, CEP290, PAX6, FRMD7, TULP1, FGFR2, TBC1D24, AHR, LRP5

Gene set: Congenital Nystagmus
